Organism: Mus musculus
Source: Alliance of Genome Resources curated wild-type expression
Aspect: anatomical structure
Further genes annotated only to more specific terms: 5506

Genes expressed here (31):
- Ap1m2 (adaptor protein complex AP-1, mu 2 subunit): (TS23, RNA in situ) PMID:21267068
- Bmx (BMX non-receptor tyrosine kinase): (TS20, RNA in situ) PMID:11382770
- Cdh1 (cadherin 1): (TS21, immunohistochemistry) PMID:18985716; (TS17, immunohistochemistry) PMID:30087825; 4 more
- Ctnna1 (catenin alpha 1): (TS23, immunohistochemistry) PMID:8174789
- Dsc1 (desmocollin 1): (TS23, RNA in situ) PMID:9404003
- Dsc2 (desmocollin 2): (TS23, RNA in situ) PMID:9404003
- Dsc3 (desmocollin 3): (TS23, RNA in situ) PMID:9404003
- Dsg1a (desmoglein 1 alpha): (TS23, RNA in situ) PMID:9404003
- Dsg2 (desmoglein 2): (TS23, RNA in situ) PMID:9404003
- Dsg3 (desmoglein 3): (TS23, RNA in situ) PMID:9404003
- Dstn (destrin): (TS22, RNA in situ) PMID:11809832
- Epcam (epithelial cell adhesion molecule): (TS15, immunohistochemistry) PMID:33188776; (TS23, RNA in situ) PMID:21267068
- Itga3 (integrin alpha 3): (TS19, RNA in situ) PMID:9019241
- Klf6 (Kruppel-like transcription factor 6): (TS20, RNA in situ) PMID:11472850
- Krt18 (keratin 18): (TS23, RNA in situ) PMID:21267068
- Lama5 (laminin, alpha 5): (TS23, RNA in situ) PMID:21267068
- Limk1 (LIM domain kinase 1): (TS20, immunohistochemistry) PMID:21167960
- Mapk13 (mitogen-activated protein kinase 13): (TS23, RNA in situ) PMID:21267068
- Mir199a-1 (microRNA 199a-1): (TS20, RNA in situ) PMID:30578296
- Mir199a-2 (microRNA 199a-2): (TS20, RNA in situ) PMID:30578296
- Mir199b (microRNA 199b): (TS20, RNA in situ) PMID:30578296
- Nid1 (nidogen 1): (TS28, immunohistochemistry) PMID:12243745
- Nid2 (nidogen 2): (TS28, immunohistochemistry) PMID:12243745
- Plpp3 (phospholipid phosphatase 3): (TS19, knock-in reporter) PMID:19123136
- Spint2 (serine protease inhibitor, Kunitz type 2): (TS23, RNA in situ) PMID:21267068
- St14 (suppression of tumorigenicity 14 (colon carcinoma)): (TS23, RNA in situ) PMID:21267068
- Tgm1 (transglutaminase 1, K polypeptide): (TS26, immunohistochemistry) PMID:23896968; (TS17, immunohistochemistry) PMID:23896968
- Tnfrsf19 (tumor necrosis factor receptor superfamily, member 19): (TS19, RNA in situ) PMID:12763585
- Tpbg (trophoblast glycoprotein): (TS23, immunohistochemistry) PMID:15977177; (TS21, immunohistochemistry) PMID:15977177; 3 more
- Ywhae (tyrosine 3-monooxygenase/tryptophan 5-monooxygenase activation protein, epsilon polypeptide): (TS23, RNA in situ) PMID:7750640; (TS20, RNA in situ) PMID:7750640; 1 more
- Zbtb7b (zinc finger and BTB domain containing 7B): (TS23, RNA in situ) PMID:21267068

Structure: epithelium
Identifier: EMAPA:32738
Parent terms: is a tissue; part of embryo
Child terms with annotated genes: vibrissa epithelium (15); mammary gland epithelium (45); alimentary system epithelium (2016); limb epithelium (90); respiratory system epithelium (812); branchial arch epithelium (12); thymus epithelium (21); liver and biliary system epithelium (10); reproductive system epithelium (505); sensory organ epithelium (4020); urinary system epithelium (682); genitourinary system epithelium (109); basement membrane of epithelium (27)
